Disease: hyperprolinemia type 1
Species: Mus musculus
Database: Alliance of Genome Resources disease annotations
Description: A hyperprolinemia that has material basis in homozygous or compound heterozygous mutation in the proline dehydrogenase gene on chromosome 22q11.
Identifier: DOID:0080542
Synonyms: HPI; Hyperprolinemia Type I; HYRPRO1; proline dehydrogenase deficiency; proline hydrogenase deficiency; proline oxidase deficiency
Parent terms: is a autosomal recessive disease; is a hyperprolinemia
Evidence codes: IEA electronic annotation

Associated genes (1):
- Prodh (proline dehydrogenase): implicated via orthology, IEA based on slgA (Dme); IEA based on PRODH (Hsa)
